# autosomal dominant intellectual developmental disorder 29

Organism: Mus musculus
Source: Alliance of Genome Resources disease annotations
Evidence codes: IEA electronic annotation

An autosomal dominant intellectual developmental disorder that has material basis in an autosomal dominant mutation of the SETBP1 gene on chromosome 18q12.3.

Associated genes (1):
- Setbp1 (SET binding protein 1): implicated via orthology, IEA based on SETBP1 (Hsa)

Identifier: DOID:0070059
Synonyms: autosomal dominant mental retardation 29; autosomal dominant non-syndromic intellectual disability 29; intellectual disability, autosomal dominant 29; MRD29
Parent terms: is a autosomal dominant intellectual developmental disorder
